Set: hsa-miR-4253
Species: Homo sapiens
Database: Harmonizome dataset TargetScan Predicted Nonconserved microRNA Targets
Link: http://www.targetscan.org/cgi-bin/targetscan/vert_70/targetscan.cgi?mirg=hsa-miR-4253
Set type: microRNA
Association: target gene-microRNA associations predicted using nonconserved miRNA seed sequences
Measurement: association by computational motif search

Genes (435):
SLCO1C1, PREPL, SERPINB2, LRP5L, ERMN, TMBIM1, SLA, POLR2F, KCTD12, KCNG1, SULT1A3, SLC22A7, KCTD4, SAMD5, RNF148, CKAP4, PCMT1, TMED3, PPT1, CALCOCO1, ERMP1, WFDC8, SULT1A4, OR2L2, CD200R1,
C2CD3, KAT14, GALNT13, RBMX2, AASDHPPT, SSX5, SSX2, SSX3, DNAJC14, CLDN6, GFI1B, SYK, C11orf21, SPATA8, S1PR5, KIF5B, SSX2B, ATOSA, TPM2, NUP98, CARNS1, GAS2L2, OR11A1, LYPLA1, ALOX15,
STK3, CDKN1C, HSD11B2, NPTX2, HEMK2, ACOT11, ZNF155, ASXL3, COLQ, CCNDBP1, CLDN10, ZMIZ2, CD69, ZNF20, IFT81, ARHGAP17, CERS3, SLC30A2, CXCR1, TRDMT1, UTP25, TRIM6, DHX36, ZNF493, ZNF530,
GUCA1B, ALOX15B, PLAAT5, CDKAL1, SLC25A29, ZKSCAN7, PTPN23, UNC45A, SUSD4, HROB, GPR26, TWIST2, FCN1, TNN, GLRX3, CD300E, TMEM179B, BAAT, SHISA9, CASS4, FHIP2A, TREML2, TMEM14EP, SLC6A4, SLC5A8,
ZNF69, SNRNP25, IL12RB1, ATAT1, TBC1D15, DPH2, HRNR, NID1, NKAIN4, CCDC172, POU6F1, ABHD14B, GPM6B, TCOF1, MPPED2, SLC29A1, NCKAP5L, FKRP, LMNA, VPS11, ZNF543, SLC29A3, RASD2, CRHR1, EPHA1,
TMT1A, AIFM1, WDR33, NUP210, APOL1, ZBTB7C, USP8, PLGLB2, ABCA3, PIGW, ZNF709, CDH17, H6PD, GSTM3, DGLUCY, PLGLB1, RAB11FIP4, ARPIN-AP3S2, IL36B, RMI1, ADH6, AP3S2, AGXT, NMUR1, COL6A5,
SNX21, TULP3, WNT4, ZNF737, POMT2, OR51E1, ZNF90, MYO10, PLAC8, HYDIN, SPN, COL4A3, NUDT19, CAPN14, NDRG4, PKP4, SLC41A3, F2RL2, MOB2, RIOX2, NIBAN1, ORC1, ARFGEF1, GIMAP6, ZNF716,
SEZ6L, SLC13A2, FANCD2, TBC1D22B, NAGA, PRKAG3, CINP, NATD1, PLCB1, POLR2J3, ALS2, TNFAIP8L2-SCNM1, CENPH, XPC, UGT8, ZIC2, TMEM68, UPK3BL1, KRT2, INSC, C10orf105, SOX10, SLC39A1, SYNDIG1L, CHRNB1,
ZNF506, BCKDHB, SRFBP1, BRIP1, TANGO2, SP140L, PATZ1, ZMYM3, LRG1, LURAP1, SLC24A3, SCNM1, CRIPTO, LPCAT3, ZBTB47, MB, LFNG, ABCC6, LYNX1, FRRS1, CRYGN, PNMA3, KY, TBC1D3C, ACBD7,
IFFO2, RBM8A, GDPD5, SCUBE3, TBC1D3B, ZBTB3, ARHGAP6, IL1RAP, CMPK2, TBC1D3F, ZNF595, IL17REL, PLEKHA6, EFHC1, TMEM184C, RGS12, SESN2, OPRK1, NABP1, NRK, ANAPC2, CD300LG, SELENON, PCDH1, DTD2,
TRPC4AP, PACRGL, TBC1D13, IL4R, TM9SF1, GREB1, TMEM150A, F11R, PHLDA3, CHERP, JCAD, COX10, IKBKE, SAMD9, RALGDS, VPS36, RNF2, ZNF431, TSPAN11, KIF17, PLAC4, TBC1D3, HS1BP3, CYTH4, SLC22A11,
ADAT2, EPHA10, SLC5A5, TBC1D3H, ANKMY2, GTPBP2, SUSD5, TMEM268, NAA60, LTBP4, KCNC4, DENND3, VSIG10, GIPC3, CMAS, RTCA, SYDE2, GBP6, TNFRSF11A, TNFSF8, GOLM2, CHMP1B, VWA1, MCCD1, AS3MT,
BCL2L1, SEC14L5, EFCAB5, CDHR5, NBN, ADAP2, KRT35, ABHD4, PARN, DAND5, MED17, VPS13B, TATDN3, RUFY1, BTNL9, CRIP2, SMAD3, URB1, TMEM38B, SRRM4, ARHGAP24, TMEM233, TMEM231, CELSR1, ASPHD2,
RAB25, SLC38A1, ATN1, ZNF146, USP48, HPCA, SNX33, CHID1, DNTTIP2, SCML2, DNAJC16, FNDC10, SP7, SLC2A13, PCDHB13, IRF2BP2, STAT2, BRD4, KLK7, PDCD1, STOM, FCHO1, LLGL1, RAP1B, COG5,
ATP6V1G2, SHPK, CELSR2, STAG1, ORAI2, RBM19, SLC30A7, WIZ, LGI3, RPL27A, MSS51, PNMA5, SLC25A47, SIRAL2, ZNF10, C2orf68, RAI14, TCIM, TCHHL1, AMBRA1, FBXO9, ZNF440, RUBCNL, PHAF1, HAVCR2,
FBP2, NEK11, ADO, ZSCAN22, NRL, ZSCAN29, TRARG1, ZC3H12B, AKIRIN2, KLHDC1, ADCY5, PHACTR4, FZD4, POLR2J2, INO80E, RAB8B, HAO2, GORAB, ABCA1, NTRK2, FZD1, TUBG2, DIDO1, PHLPP2, SLC25A34,
ARSA, LONP2, APLN, EFHD2, TMEM63C, ARHGAP33, FKBP9, DUSP19, SIRPB2, ANKRD34A, TSPAN3, PLA2G4E, DIABLO, MAP3K1, MICAL3, MYL12A, PSD2, CPNE5, HLA-E, CD109, SLC35E2A, GABRE, SRL, ZNF584, BAIAP2L2,
TIE1, ASCC3, SHE, CRIP3, TOMM40, ZC3H13, TMEM41B, ZNF250, ERAP1, PGM1
